Organism: Homo sapiens
Source: Rat Genome Database disease ontology annotations
Evidence codes: IAGP association of genotype and phenotype; IEP expression pattern

Genes annotated directly (10):
- FAT1 (FAT atypical cadherin 1): IAGP from ClinVar
- CCL11 (C-C motif chemokine ligand 11): IEP PMID:9892814
- NPHS1 (NPHS1 adhesion molecule, nephrin): IAGP from ClinVar; IAGP from OMIM; IAGP from ClinVar PMID:10577936; 47 more
- ALG1 (ALG1 chitobiosyldiphosphodolichol beta-mannosyltransferase): IAGP from ClinVar PMID:25741868
- SPINK1 (serine peptidase inhibitor Kazal type 1): IAGP from ClinVar PMID:10691414
- PLCE1 (phospholipase C epsilon 1): IAGP from ClinVar PMID:25741868
- NPHS2 (NPHS2 stomatin family member, podocin): IAGP from ClinVar PMID:10742096; IAGP from ClinVar PMID:17899208
- TTC21B (tetratricopeptide repeat domain 21B): IAGP from ClinVar
- ARHGDIA (Rho GDP dissociation inhibitor alpha): IAGP from ClinVar PMID:25741868
- WT1 (WT1 transcription factor): IAGP from ClinVar PMID:22099579; IAGP from ClinVar PMID:25741868

Disease: nephrotic syndrome type 1
A familial nephrotic syndrome characterized by prenatal onset of massive proteinuria followed by steroid resistant renal disease that has material basis in homozygous or compound heterozygous mutation in the NPHS1 gene on chromosome 19q13.
Identifier: DOID:0080390
Synonyms: congenital nephrosis 1, Finnish type; Congenital nephrotic syndrome 1; Congenital nephrotic syndrome, Finnish type; Finnish congenital nephrosis; Finnish congenital nephrotic syndrome; idiopathic nephrotic syndrome
Parent terms: is a autosomal recessive disease; is a familial nephrotic syndrome
